# lens cortex

Organism: Homo sapiens
Source: TISSUES (Jensen lab), knowledge channel; confidence from 1 to 5
Aspect: BrendaTissueOBO

The portion of the crystalline lens surrounding the nucleus and bound anteriorly by the epithelium and posteriorly by the capsule. It contains lens fibers and amorphous, intercellular substance.

Genes annotated directly (1):
- GJA3 (gap junction protein alpha 3): confidence 4, UniProtKB-RC

Identifier: BTO:0001632
Parent terms: part of lens
